Organism: Homo sapiens
Source: Harmonizome dataset DGIdb Drug Targets 2026
Set type: drug
Association: protein-drug associations by data aggregation and curation
Measurement: association by data aggregation

Genes (27):
PRKACB, GATA2, PRKX, ROCK1, ROCK2, SGK2, DAPK3, PRKACA, PRKCQ, PRKCG, CDK8, PRKD2, RPS6KA3, PRKD3, PRKCD, MAP4K4, CHEK2, CDK7, AKT3, RPS6KB1, LRRK2, CLK4, CDK5, AKT1, AURKB,
CYP2D6, CYP3A4

Set: FASUDIL
Link: https://dgidb.org/results?searchType=drug&searchTerms=FASUDIL
